GO term: K6-linked polyubiquitin modification-dependent protein binding
Species: Gallus gallus
Database: Gene Ontology annotations
Description: Binding to a protein upon poly-ubiquitination formed by linkages between lysine residues at position 6 in the target protein.
Identifier: GO:0071796
Parent terms: is a polyubiquitin modification-dependent protein binding
Aspect: molecular function
Evidence codes: IEA electronic annotation

Genes annotated directly (1):
- MINDY2 (MINDY lysine 48 deubiquitinase 2): enables, IEA
